# CLMAT3 (colorectal liver metastasis associated transcript 3)

Organism: Homo sapiens
Source: LncTarD

Negatively regulated targets (2):
- CDH1 (cadherin 1): Colorectal cancer, cell proliferation(-); PMID 27391344
- CDKN1B (cyclin dependent kinase inhibitor 1B): Colorectal cancer, cell proliferation(-); PMID 27391344
